# 15604209-Table1a

Organism: Homo sapiens
Source: Harmonizome dataset GeneSigDB Published Gene Signatures
Set type: PubMedID
Association: gene-PubMedID associations by PubMedID of publication reporting gene signature
Measurement: association by data aggregation

Genes (105):
- SUPT3H (SPT3 homolog, SAGA and STAGA complex component)
- HSPA2 (heat shock protein family A (Hsp70) member 2)
- POR (cytochrome p450 oxidoreductase)
- HAS1 (hyaluronan synthase 1)
- ZNF248 (zinc finger protein 248)
- COL11A2 (collagen type XI alpha 2 chain)
- ANGPT1 (angiopoietin 1)
- PDGFA (platelet derived growth factor subunit A)
- STK38 (serine/threonine kinase 38)
- AMELX (amelogenin X-linked)
- PDXDC1 (pyridoxal dependent decarboxylase domain containing 1)
- TPT1 (tumor protein, translationally-controlled 1)
- UBC (ubiquitin C)
- BAG1 (BAG cochaperone 1)
- KATNA1 (katanin catalytic subunit A1)
- NRG2 (neuregulin 2)
- MBD3 (methyl-CpG binding domain protein 3)
- ACADSB (acyl-CoA dehydrogenase short/branched chain)
- ATP13A3 (ATPase 13A3)
- GTPBP1 (GTP binding protein 1)
- RUNX1 (RUNX family transcription factor 1)
- ARF6 (ARF GTPase 6)
- THBS1 (thrombospondin 1)
- COL17A1 (collagen type XVII alpha 1 chain)
- PDS5A (PDS5 cohesin associated factor A)
- IK (IK cytokine)
- MCM3 (minichromosome maintenance complex component 3)
- KRT33B (keratin 33B)
- ARMCX6 (armadillo repeat containing X-linked 6)
- SLC4A3 (solute carrier family 4 member 3)
- GARS1 (glycyl-tRNA synthetase 1)
- MTHFD2 (methylenetetrahydrofolate dehydrogenase (NADP+ dependent) 2, methenyltetrahydrofolate cyclohydrolase)
- ATOSB (atos homolog B)
- COPS7A (COP9 signalosome subunit 7A)
- MAST4 (microtubule associated serine/threonine kinase family member 4)
- GNB1 (G protein subunit beta 1)
- EGR2 (early growth response 2)
- SRPX (sushi repeat containing protein X-linked)
- APLP2 (amyloid beta precursor like protein 2)
- TYK2 (tyrosine kinase 2)
- CENPB (centromere protein B)
- L3MBTL1 (L3MBTL histone methyl-lysine binding protein 1)
- TUBA1B (tubulin alpha 1b)
- AKAP17A (A-kinase anchoring protein 17A)
- PTH1R (parathyroid hormone 1 receptor)
- CRELD1 (CRELD disulfide isomerase 1)
- GORASP2 (golgi reassembly stacking protein 2)
- NOTCH3 (notch receptor 3)
- ERCC2 (ERCC excision repair 2, TFIIH core complex helicase subunit)
- CSF2RA (colony stimulating factor 2 receptor subunit alpha)
- EFEMP1 (EGF-like fibulin extracellular matrix protein 1)
- DAXX (death domain associated protein)
- PTGS2 (prostaglandin-endoperoxide synthase 2)
- ELL2 (elongation factor for RNA polymerase II 2)
- ITGAE (integrin subunit alpha E)
- ASNS (asparagine synthetase (glutamine-hydrolyzing))
- TGFB1 (transforming growth factor beta 1)
- RBM4 (RNA binding motif protein 4)
- IFITM2 (interferon induced transmembrane protein 2)
- SLC25A5 (solute carrier family 25 member 5)
- SRP14 (signal recognition particle 14)
- TENT4A (terminal nucleotidyltransferase 4A)
- CFD (complement factor D)
- ZW10 (zw10 kinetochore protein)
- JUN (Jun proto-oncogene, AP-1 transcription factor subunit)
- PAN2 (poly(A) specific ribonuclease subunit PAN2)
- BET1 (Bet1 golgi vesicular membrane trafficking protein)
- H4C15 (H4 clustered histone 15)
- SGCD (sarcoglycan delta)
- ABHD5 (abhydrolase domain containing 5, lysophosphatidic acid acyltransferase)
- ZNF623 (zinc finger protein 623)
- GAD2 (glutamate decarboxylase 2)
- FRZB (frizzled related protein)
- MAPRE3 (microtubule associated protein RP/EB family member 3)
- JAG2 (jagged canonical Notch ligand 2)
- MTA1 (metastasis associated 1)
- RPN2 (ribophorin II)
- ACSM1 (acyl-CoA synthetase medium chain family member 1)
- BCL2L1 (BCL2 like 1)
- BNIP3 (BCL2 interacting protein 3)
- KRT16 (keratin 16)
- CHD4 (chromodomain helicase DNA binding protein 4)
- CALCOCO1 (calcium binding and coiled-coil domain 1)
- TMEM158 (transmembrane protein 158)
- GLUD1 (glutamate dehydrogenase 1)
- ZNF230 (zinc finger protein 230)
- SNCB (synuclein beta)
- PXDC1 (PX domain containing 1)
- RAB4A (RAB4A, member RAS oncogene family)
- BHLHE40 (basic helix-loop-helix family member e40)
- OGFR (opioid growth factor receptor)
- CRY1 (cryptochrome circadian regulator 1)
- MATR3 (matrin 3)
- STK10 (serine/threonine kinase 10)
- CASP10 (caspase 10)
- S100A2 (S100 calcium binding protein A2)
- MICU1 (mitochondrial calcium uptake 1)
- CDC42EP1 (CDC42 effector protein 1)
- RNF19B (ring finger protein 19B)
- AKR1C1 (aldo-keto reductase family 1 member C1)
- NISCH (nischarin)
- SARM1 (sterile alpha and TIR motif containing 1)
- NUCB1 (nucleobindin 1)
- CUL4B (cullin 4B)
- PRCC (proline rich mitotic checkpoint control factor)

Study: PMID:15604209
Link: http://genesigdb.org/genesigdb/signaturedetail.jsp?signatureId=15604209-Table1a
